Compound: zonisamide
Species: Homo sapiens
Database: DSigDB
Evidence: approved drug, PubChem bioassay activity

Targets (23):
- APAF1 (apoptotic peptidase activating factor 1)
- CA1 (carbonic anhydrase 1): Ki 0.056 uM; Ki 14.8 uM
- CA12 (carbonic anhydrase 12): Ki 11.0 uM
- CA13 (carbonic anhydrase 13): Ki 0.43 uM
- CA14 (carbonic anhydrase 14): Ki 5.25 uM
- CA2 (carbonic anhydrase 2): Ki 0.0103 uM; Ki 0.035 uM; Ki 0.0352 uM; Kd 0.0476 uM
- CA4 (carbonic anhydrase 4): Ki 8.59 uM; Ki 38.45 uM
- CA5A (carbonic anhydrase 5A): Ki 0.02 uM; Ki 0.0206 uM; Kd 0.0206 uM; Ki 20.0 uM
- CA5B (carbonic anhydrase 5B): Ki 0.0206 uM; Ki 6.033 uM
- CA6 (carbonic anhydrase 6): Ki 0.089 uM; Ki 2.42 uM
- CA7 (carbonic anhydrase 7): Ki 0.117 uM
- CA9 (carbonic anhydrase 9): Ki 0.005 uM; Ki 0.0051 uM
- MAOB (monoamine oxidase B): Ki 3.1 uM
- SCN10A (sodium voltage-gated channel alpha subunit 10)
- SCN11A (sodium voltage-gated channel alpha subunit 11)
- SCN1A (sodium voltage-gated channel alpha subunit 1)
- SCN2A (sodium voltage-gated channel alpha subunit 2)
- SCN3A (sodium voltage-gated channel alpha subunit 3)
- SCN4A (sodium voltage-gated channel alpha subunit 4)
- SCN5A (sodium voltage-gated channel alpha subunit 5)
- SCN7A (sodium voltage-gated channel alpha subunit 7)
- SCN8A (sodium voltage-gated channel alpha subunit 8)
- SCN9A (sodium voltage-gated channel alpha subunit 9)
